Organism: Mus musculus
Source: miEAA, miRWalk Pathways mature

microRNAs (19):
mmu-let-7b-5p mmu-miR-106a-5p mmu-miR-106b-5p mmu-miR-122-5p mmu-miR-124-3p mmu-miR-132-3p mmu-miR-133b-3p mmu-miR-134-5p mmu-miR-15a-5p mmu-miR-17-5p mmu-miR-19b-3p mmu-miR-20a-5p mmu-miR-24-3p mmu-miR-340-5p mmu-miR-34b-5p mmu-miR-362-5p mmu-miR-425-5p mmu-miR-9-5p mmu-miR-93-5p

microRNA set: WP1498 Dopminergic Neurogenesis
